microRNA set: regulation of smooth muscle cell apoptotic process (GO:0034391)
Species: Rattus norvegicus
Database: miEAA, GO Annotations indirect mature

microRNAs (6):
rno-miR-138-5p, rno-miR-140-5p, rno-miR-200a-3p, rno-miR-34a-5p, rno-miR-93-5p, rno-miR-9a-5p
